# positive regulation of hair follicle development

Organism: Mus musculus
Source: Gene Ontology annotations
Aspect: biological process
Evidence codes: IDA direct assay; IMP mutant phenotype; ISO sequence orthology

Any process that activates or increases the frequency, rate or extent of hair follicle development.

Genes annotated directly (7):
- Foxn1 (forkhead box N1): involved in, IMP PMID:21109991
- Fst (follistatin): acts upstream of or within, ISO PMID:12514121
- Hpse (heparanase): involved in, IDA PMID:15793281
- Krt17 (keratin 17): involved in, IMP PMID:16702408
- Numa1 (nuclear mitotic apparatus protein 1): involved in, IMP PMID:26765568
- Tnf (tumor necrosis factor): involved in, IMP PMID:16702408
- Tradd (TNFRSF1A-associated via death domain): involved in, IMP PMID:16702408

Further genes annotated to more specific terms (5):
Gal Msx2 Tgfb2 Wnt10b Wnt5a

Identifier: GO:0051798
Synonyms: up regulation of hair follicle development; up-regulation of hair follicle development; upregulation of hair follicle development
Parent terms: is a positive regulation of developmental process; is a positive regulation of multicellular organismal process; is a regulation of hair follicle development
Regulates: positively regulates hair follicle development
Child terms with annotated genes: positive regulation of hair follicle maturation (5)
